epithelial cell apoptotic process involved in palatal shelf morphogenesis
Rattus norvegicus, Gene Ontology annotations

An apoptotic process in a palatal shelf epithelial cell that contributes to the shaping of the palatal shelf.

Identifier: GO:1990134
Parent terms: is a apoptotic process involved in morphogenesis; is a epithelial cell apoptotic process; part of secondary palate development
Aspect: biological process
Evidence codes: ISO sequence orthology

Genes annotated directly (1):
- Jag2 (jagged canonical Notch ligand 2): acts upstream of or within, ISO
